Organism: Homo sapiens
Source: Enrichr library ENCODE Histone Modifications 2015
Set type: genes marked by a histone modification in a cell type, from ChIP-seq
Resource: http://genome.ucsc.edu/ENCODE/downloads.html

Genes (179):
GRM3, FGF14, ASCL1, REST, PODXL2, PIANP, IGFL4, CH25H, RASGEF1B, MIR4281, PLCD3, SYMPK, EIF4E1B, PALM2AKAP2, SLC10A4, SCUBE3, PPM1E, PDE4DIP, C2CD4A, CHRNA3, TSLP, AEBP1, CGREF1, CYP27B1, BAMBI,
PCOLCE2, USP43, PTPRU, CXCL3, GPR137B, DKK2, TBKBP1, PAPLN, NACAD, MIR1179, VGLL2, ETS2, LOC440461, GHRH, AMER2, RUNDC3A, ELOVL4, FAT4, NEUROD1, CTDSPL, CPLX3, LOC100506939, LOC644248, NFE2, LOC100128292,
SPSB1, CHRNA9, CCDC170, TMEM163, CLDN11, DLL1, ANKRD30BL, KIF17, DBNDD2, HTR7, LOC100288122, LRRC1, CFAP276, MIR663B, COLGALT2, LOC285084, FCRL3, EGR2, LCNL1, KDF1, CRX, COX6B2, DLG5, TMEM98, FLJ43390,
CA14, BRD3, SERINC2, CXCR5, DOK7, MYH11, GPRIN3, NSUN7, NR2F2, RAB3C, SNCA, NKX1-2, ASXL3, DKK1, CTSL, SP7, C1QTNF4, CLTCL1, SNX16, PID1, CNTN1, SYNC, RHBDF1, MIR3648-1, GDF7,
GRHL2, SEMA6C, SLC26A10P, LOC100507588, WNT10B, TTC28, GPR161, ACBD4, EPHB4, SNCB, NEURL1, DMRTA1, RSPO3, YPEL4, SCGB1C1, FAM184B, LOC653486, POU4F1, PTH2, FOXA3, KLHL35, PDGFC, LOC100130581, DNAJC22, ENPP1,
NXPH4, CIMAP1A, FRMD3, SPRY1, DYNLT5, RTBDN, GUCY1A2, FXYD7, KCNB2, GAP43, MIR3687, TMEM181, FGF10, LOC645206, VMO1, NPY, CCNP, PDLIM3, PTGER2, CDC50B, EPHX4, FNBP1L, GRIK5, CPED1, CDS1,
TP53BP1, LINC00273, FMN1, ARID3C, NHERF2, DBNDD1, NAALAD2, NBPF1, ELAPOR1, FGF5, IL17C, ACHE, SHISA7, DEGS2, PYDC1, HAPLN2, KL, TMEM235, PLEKHG1, LMOD1, GJC3, RBM20, MPZL2, NEGR1, RASSF8,
DCHS1, POMC, SHANK3, SV2B

Gene set: H3K27me3 GM06990 hg19
